microRNA set: positive regulation of cortisol biosynthetic process (GO:2000066)
Species: Homo sapiens
Database: miEAA, GO Annotations indirect mature

microRNAs (37):
hsa-miR-129-1-3p, hsa-miR-6792-3p, hsa-miR-6769b-3p, hsa-miR-3183, hsa-miR-574-5p, hsa-miR-6814-3p, hsa-miR-3124-3p, hsa-miR-16-5p, hsa-miR-2276-5p, hsa-miR-642a-5p, hsa-miR-670-3p, hsa-miR-24-3p, hsa-miR-548an, hsa-miR-6749-3p, hsa-miR-6872-5p, hsa-miR-129-5p, hsa-miR-4328, hsa-miR-29c-5p, hsa-miR-4455, hsa-miR-518a-5p, hsa-miR-30a-3p, hsa-miR-6873-3p, hsa-miR-6892-3p, hsa-miR-30d-3p, hsa-miR-29c-3p,
hsa-miR-6867-5p, hsa-miR-1238-3p, hsa-miR-527, hsa-miR-6817-3p, hsa-miR-7110-3p, hsa-miR-4691-5p, hsa-miR-129-2-3p, hsa-miR-124-3p, hsa-miR-3615, hsa-miR-30e-3p, hsa-miR-4723-3p, hsa-miR-4469
